Organism: Drosophila melanogaster
Source: Alliance of Genome Resources curated wild-type expression

Genes expressed here (10):
- Sulf1 (Sulfated): (late third instar larval stage, RNA in situ) PMID:21806980
- E(spl)m8-HLH (Enhancer of split m8, helix-loop-helix): (wandering third instar larval stage, in situ reporter) PMID:12648493
- rho (rhomboid): (third instar larval stage, RNA in situ) PMID:16815386
- AdamTS-B (ADAM metallopeptidase with thrombospondin type 1 motif B): (third instar larval stage, RNA in situ) PMID:22595244
- caup (caupolican): (third instar larval stage, RNA in situ) PMID:8620542
- ara (araucan): (third instar larval stage, RNA in situ) PMID:8620542
- Delta (delta): (wandering third instar larval stage, immunohistochemistry) PMID:15073155
- hbs (hibris): (third instar larval stage, immunohistochemistry) PMID:11684662; (third instar larval stage, RNA in situ) PMID:11684662
- aos (argos): (third instar larval stage, in situ reporter) PMID:16815386
- Mkp3 (Mitogen-activated protein kinase phosphatase 3): (pupal stage P6, in situ reporter) PMID:15704110; (pupal stage P5(i), in situ reporter) PMID:15704110; 22 more

Structure: presumptive wing vein L3
Region of the wing pouch that will develop into wing vein L3.
Identifier: FBbt:00046031
Synonyms: L3 pro-vein; L3 provein
Parent terms: is a presumptive wing vein
